Organism: Homo sapiens
Source: Harmonizome dataset Phosphosite Textmining Biological Term Annotations
Set type: biological term
Association: protein-biological term associations by occurrence of biological term in abstracts of publications describing phosphosite on protein
Measurement: association by text-mining

Genes (53):
EIF4G1, MAP2K4, GYS1, MAPK3, TBC1D4, TP53, H2BC3, NDRG1, AR, PTK2B, CREB1, SLC9A3, H3C1, IRF3, XIAP, MAPK14, ITPR1, SRC, EIF4E, BCL2, CDK1, MAPK8, EIF4EBP1, SGK3, PTK2,
ARHGAP5, NR3C1, CEBPB, POLR2A, PPARG, H2BC27P, RPS6KB1, ANXA1, AKT2, SGK2, AKT1, MAPK1, CAV1, MAPK9, PXN, GSK3B, SGK1, PTGES3, IRS1, NPHS1, CDC25C, BAD, NOS2, RUNX2, JUN,
MAPT, SCN4A, TBK1

Gene set: dexamethasone
A fluorinated steroid that is 9-fluoropregna-1,4-diene substituted by hydroxy groups at positions 11, 17 and 21, a methyl group at position 16 and oxo groups at positions 3 and 20. It is a synthetic member of the class of glucocorticoids. (Chemical Entities of Biological Interest Ontology, CHEBI_41879)
